# dUTP diphosphatase activity

Organism: Candidozyma auris
Source: Gene Ontology annotations
Aspect: molecular function
Evidence codes: IEA electronic annotation

Catalysis of the reaction: dUTP + H2O = dUMP + H+ + diphosphate.

Genes annotated directly (1):
- CJI97_002211: enables, IEA

Identifier: GO:0004170
Synonyms: dUTP pyrophosphatase activity
Parent terms: is a nucleoside triphosphate diphosphatase activity
